# Foxf1 (forkhead box F1) (part 4 of 4)

Organism: Mus musculus
Source: GTRD 18.06
Method: at least one ChIP-seq meta-cluster of the factor in the promoter, -1000 to +100 bp from the transcription start site

Bound genes, continued:
Tma7, Dhx35, H1f10, Cox5a, Hs1bp3, Zfp429, Sat1, Slc29a3, Crebl2, Ykt6, Prdx3, Ssbp3, Mir7672, Gm25373, Dennd3, Ephb6, ENSMUSG00000103103, Psmd3, Zfp318, Macroh2a1, ENSMUSG00000083115, Dgcr8, Pikfyve, Coq8a, Crtc3,
ENSMUSG00000105450, Ostc, ENSMUSG00000099166, Hmgn3, Gm25416, Tmx1, 4833418N02Rik, Pmpca, Atp2a2, Tmem134, Atox1, Snapc2, Sox11, Slc5a6, Chmp1a, Brca1, Ugp2, Nipsnap2, ENSMUSG00000087560, Cactin, ENSMUSG00000087248, Rpusd1, Zmat5, Cabyr, ENSMUSG00000087151,
Sptssa, Gk5, Trpt1, Tti1, Hexim2, Zfp958, Oga, Grk4, Lin54, Zfp799, Tspan15, Sec22a, Il17rc, Uba1, Zdhhc18, Stk32c, Lap3, Loxl1, Add1, A930024E05Rik, Supt7l, Ctsh, Rsu1, Cbfb, Glyr1,
Cnot8, Rptor, Dus3l, Rbm42, Srsf2, Emg1, Errfi1, Proca1, Gm15408, Ripk2, Ltbr, Gucy1b2, Gm37790, Hps6, Tctn1, Afap1, Rabepk, Tusc2, Caskin2, Slc20a1, Mtor, Vash1, Aldh4a1, Gm38307, Map4k2,
Mrpl20, ENSMUSG00000099041, Slc25a39, Arid3a, Plxnd1, Itgb1, Marf1, Abca4, Rbpj, Gne, Morf4l2, 2210406O10Rik, Pafah2, Gm26770, ENSMUSG00000102249, ENSMUSG00000085835, Sugct, Gas2l1, Rps6kb2, Gas2, Cdc16, Clec16a, Traf3, Exoc2, Srcap,
Smim19, Mto1, Aldob, Evc2, Dynlt3, Golm2, Rad51ap2, Tpmt, Pcgf2, 4930563E22Rik, Stc1, ENSMUSG00000085165, Asb6, Zranb1, Ywhag, Dnajc15, Slit2, Clcn5, Gm1720, Sgce, Ddx50, Mmp15, Cdca3, Atp6v0e, Mir6910,
ENSMUSG00000073415, Gm12200, Zfp212, ENSMUSG00000085527, Ark2n, Paxip1, Drc10, Ncln, Klhdc2, Plekhh3, Gm37748, Tmem33, ENSMUSG00000106913, Fchsd2, Agpat1, Robo3, Trappc1, Ston2, Sfxn2, Stard8, Rabgap1, Pcca, Zfp606, Erf, Poldip2,
Fem1b, Ly6g6d, Dhx8, Il6st, Cdk8, Cdo1, ENSMUSG00000096926, Snx19, Trip10, Zc2hc1a, Kif15, Edem1, Pcx, Gm5914, Rpusd3, Mir6973a, Ctbs, Tent5d, Srgn, Hdac7, 2010106C02Rik, Gabpb1, Cfap418, Aunip, Fdx1,
Gm17797, Thnsl1, Mia3, Tbc1d16, Cx3cl1, Plin2, Vcf1, ENSMUSG00000085586, Acadvl, Rap1a, Lamp2, Tmem8b, Mturn, Gm8596, Abhd3, Gm20753, Lcmt2, Dbf4, Ppm1f, Nedd1, Tab3, ENSMUSG00000099088, Vangl2, Itga9, Mul1,
Flywch1, Prpf31, Erlin2, Osbpl9, Rfx8, Vwa1, Htt, Slc16a9, Cfap53, Sgms1os1, Xbp1, Mff, Zfp597, Rpl3, Hspa9, Erich2os, Utp15, Abhd2, Eps8l2, Rogdi, Igfbp5, Etfa, Fam124b, Pdgfb, Stard10,
Ints6l, Lrp4, Upf2, 9330111N05Rik, Hyal2, Ppwd1, Get3, Gngt2, Endog, Llgl1, Mtrf1l, Sirt1, Rfng, Phf23, Vps37a, Cdkn2b, Unc13b, Oasl2, Nit2, Xpo6, Wdr87, B230216N24Rik, Gm15491, Phc3, Oser1,
Pigm, Gm12708, Sestd1, Tmem116, Btnl9, Sec61g, Exoc7, Cotl1, Ostm1, Ptcd1, ENSMUSG00000023795, Rmi2, Arhgef19, Abi1, Rbm3os, Gm28594, ENSMUSG00000106431, Cul3, Otud4, Accs, Hs6st1, Cers5, Mbtps2, Tmem156, Fancf,
ENSMUSG00000099243, Apold1, Mir133c, Smad4, Ddx25, Itpripl2, Rab38, Urb2, Rcan1, Gm17546, Fdxr, Pdk1, Rpl37, Bivm, Bin3, Rlf, Syvn1, Ergic2, Hmgn2, Rhbdd3, Minpp1, Scai, Stard6, Apobec2, Lrrc59,
Rapgef3, Dhrs7, Wdr31, Cldn2, Ccdc32, Dhodh, Dnajb1, Gm16098, Gnb2, Xiap, 1700010I14Rik, ENSMUSG00000095464, Gja4, ENSMUSG00000085002, Ankra2, Snhg20, Akap5, Rpp25l, Tspyl3, ENSMUSG00000105224, Ccdc85a, Trim36, Zfp219, Colgalt2, Rragc,
Npcd, Stimate, Fam178b, Rwdd1, Fam120b, Nars2, Gclc, Bin1, Elk3, Pinx1, Marchf2, Lpcat3, Cox17, H4c9, Bcl2l11, Gm43855, Cul5, A730056A06Rik, Gm11770, Rev3l, Sir2l1, Igtp, Setdb1, Mir145b, Tbl2,
Cnp, Cnr2, Tbc1d5, Drap1, Gnb1, Ptcd3, Fbxw8, Col1a2, Gm20661, Mims1, Tex30, Rab9, Mmut, Rbbp5, Rbm47, Gm13889, Zmiz2, Otud7b, Zgpat, Ints10, H3c6, Ncoa4, Tmem221, Gm13491, Sptlc2,
Kbtbd2, Snu13, Gm17235, Fbxo31, Ankrd54, Noc2l, Prkar1a, Rbms3, Ankle2, Lyset, Mocs1, Natd1, Mcm3ap, Prkcz, Stxbp2, Mki67, Id2, Lsm10, Ccnt1, Tpcn2, Pfdn1, Psmd2, Ctsf, H4c11, Psmb8,
Stmn1, Tpm4, Mak16, Mfap1a, Cxxc4, Zkscan8, ENSMUSG00000025646, Trmt2b, C87436, Lpcat1, Rnf135, Dctn2, Cct6a, Atp5mc3, Ube2r2, ENSMUSG00000091378, Ptges3l, ENSMUSG00000098874, Gm15246, Daglb, Pcmtd1, Larp4, Ube2o, ENSMUSG00000102112, Mfap4,
Gm21988, Plekhm2, Fam20c, Mybbp1a, Cryba4, Ca9, Casq2, Gm37311, Maea, Rnf8, Fancc, Med4, ENSMUSG00000105884, Ptpn18, Acvr1b, AW112010, Gpatch2l, Qrsl1, Ggps1, Rassf4, Septin7, Pmepa1os, Gm38340, Adarb1, Homer1,
Acta2, Trappc8, Lrrc24, Aatf, Rtn4, Sec14l3, Uqcc2, Triobp, Rpl23a, Rmp24, Ss18l1, Ubap1, Cstf3, ENSMUSG00000097004, Ror2, Hexim1, Pxn, Ice1, Brpf3, Smchd1, Fam53a, 4930509E16Rik, Prpf40a, 1700088E04Rik, Eif3l,
Rnf185, Arhgef26, Vma22, Tmbim4, Rapgef4, Madd, Cfap96, Mtif2, A930003A15Rik, Arl5b, ENSMUSG00000097208, 6030458C11Rik, Gm26224, Mat2b, Tasor2, Bfar, Itm2c, Cdyl2, Mir320, ENSMUSG00000085818, Pmpcb, Trmt10a, Reps1, Rasgrp3, Sin3b,
Adamtsl1, Abhd11, Taf1d, Mycn, Atp5mc1, Fbxw4, Ankrd24, Dtd2, ENSMUSG00000088701, H60b, Sumo1, 4930412M03Rik, Gm42651, Cd34, Zfp639, Rai1, Desi1, Rnf10, Nod2, Ift81, Arrdc1, Ikbkb, Dpy19l3, Gm24166, Ftx,
Mfhas1, Obsl1, Mir7238, Fam220a, Micu1, Agmo, Ap1s2, Srrt, Rassf3, Gm26938, Plxdc2, Gm28286, Snd1, ENSMUSG00000093579, Cyth2, Gm43400, Col22a1, Kbtbd7, Ypel3, Kif21b, Kansl3, Kif3b, Pskh1, Clk4, Npc1,
Hnrnpl, Layn, Sipa1l1, Wbp11, Commd1, Gm26665, ENSMUSG00000106890, Pkp4, Ppp6c, Prkn, Styk1, Nckap5, Mcfd2, Fastkd1, Rap1gds1, Pros1, Strap, Arhgef9, Pycr2, Mafa, Uba7, Svopl, Smim10l1, Pex10, Rnf146,
Fryl, Gm20635, ENSMUSG00000102367, Meig1, Sh3gl1, Heca, Esrra, 4930594O21Rik, Sri, ENSMUSG00000098024, Polq, Vps4b, Cript, Vcam1, Pphln1-ps1, Otub2, Asb7, F730043M19Rik, Prdm16, Dpy30, Micos10, Smim30, Nceh1, Zfp397, Nfkb2,
Ppp3r1, Manf, Ptges3, Zfp532, Smg9, Nbeal1, Gm43254, Wiz, Ndufb10, Mir191, Ccar1, Mrps24, Atg14, ENSMUSG00000093029, Gm13062, Nup188, ENSMUSG00000087610, Selenof, H2-T24, Ap1m1, Itga2b, ENSMUSG00000087058, Wipi2, Mcu, Ammecr1,
Tbc1d14, Ddah2, Kpna1, Map3k9, Rfwd3, Or5ak4, Hmgcl, Clasp1, Kxd1, 1110002J07Rik, Glcci1, Uxt, Gm15612, Tmem127, Fate1, Serpinh1, Ndufb5, Ttk, Galns, Mir141, Enah, Prpf19, H2bc15, Rab27a, Mllt1,
Pla2g2c, ENSMUSG00000078847, Tprkb, Grpel2, Rpain, Gm42807, Bambi, Dclre1c, Rab2a, ENSMUSG00000097271, Prss36, Lgr4, Gm37223, Fam32a, Hprt1, Nt5c, Lonrf3, ENSMUSG00000106277, Marcks, Rcor1, Cep250, Pimreg, Plekhb1, G3bp2, Gdf9,
Mtmr10, Fnbp1, Setbp1, Zscan21, Ndufb8, Atf1, Pdcd4, Cpm, ENSMUSG00000028698, Arl5a, 2610528J11Rik, ENSMUSG00000065463, Irf1, Pithd1, Neurl2, ENSMUSG00000097501, Wwc1, Scn3b, Dnai1, Bsdc1, Elf1, Mapk1ip1l, F2rl3, Ewsr1, Ubl3,
2410004B18Rik, Pdpn, Cdiptos, ENSMUSG00000106931, 1810062G17Rik, Atg4b, H2ac15, Ube2i, Fndc11, Celsr1, Gm29427, Phka1, Poln, Atp10d, Mettl3, Atp5f1e, Ift46, Phf13, Zc3h3, 2310010J17Rik, Papss1, Unc93b1, Bcl3, Tnni1, Gm57857,
Gapvd1, Csrp2, Gm15929, Gm22379, Atp1b3, Wars1, Nfe2, Gm10575, ENSMUSG00000097261, Gm11969, Il17rd, Trappc3, BC002059, Efna4, Gm11929, Lactb, ENSMUSG00000054957, Zbtb5, Dcaf6, Serpine2, Dgka, Pgap3, ENSMUSG00000097997, Unc119, Ube4b,
Ntng2, Eif3d, Ercc5, Selenop, Bap1, ENSMUSG00000086477, Depdc7, Esco1, Eeig2, Snx18, Ybx1, Lypla1, Ccdc12, Spaca6, Cops5, Tvp23b, Iqcg, Cyb5d2, Ttl, Snhg16, Ramacl, Zfp770, Amz2, Id1, Rbbp4,
Atp1b2, ENSMUSG00000102277, Capza2, Tbx3, ENSMUSG00000086344, Atxn7l3b, Lin7c, Eya3, Gcnt2, Apoe, Med26, 1500026H17Rik, Maml3, Eva1b, Snrnp70, Nsmce2, Sec23ip, Xaf1, Peg12, Man2a1, Lgals8, Fubp3, Zcrb1, Antxr1, Senp6,
Dcun1d3, Esam, Map2k6, Nap1l4, Tmem51, Atg4c, Mrps18b, Gm26594, Zcchc17, Stoml1, Ntaq1, Rps23, Fbxl21, Mir1945, Piezo2, ENSMUSG00000106591, Slc35f6, Gjc1, ENSMUSG00000096983, Prmt2, Wfdc3, Mir3109, Pwwp2a, Lrrc45, Jup,
Psmg4, Gtf3c4, Nudt16l1, Etfrf1, Eng, Slc34a2, Thyn1, Tmem97, Mapkapk2, Glrx3, G430095P16Rik, Nr4a2, Xpa, Crkl, Gm13523, ENSMUSG00000097757, Smim33, Ptprm, Scfd1, Pdgfrb, Dglucy, Mlst8, Rpl27, Mgat1, Setd1a,
Itpkc, Bpnt2, Csde1, Slirp, Ptar1, Celf1, Rtp4, Nup155, Gm37401, Igf2bp2, Idnk, Tagln2, Spen, Gm22378, Ythdf3, Mir5131, Arhgef10, Nelfb, Gm29741, Mroh1, Rpl14, Kat14, Zfp777, Cox6b1, C920006O11Rik,
Rpl41, Gm31728, Cib1, Asrgl1, Ece2, Tbl1x, Rnf214, Vps37b, Wac, Pcdh17, Eid2, Naa50, Man2c1, Usp4, Tfb2m, Tmem260, Supv3l1, Irf7, Fam8a1, Mir6391, Ppp1cb, ENSMUSG00000102915, Phf3, Rnf41, Fosb,
Gmeb2, 4930429F24Rik, Socs6, Mir199b, ENSMUSG00000098736, Zfp850, Gtf2i, Ccdc51, Ccdc62, Nipa2, Anxa2, Gm37695, Septin10, ENSMUSG00000103616, Gm15889, Dbn1, Polr1d, Mylip, Sh3tc1, Mau2, Mis12, Rabif, Ppp1r2, Arid5a, Ildr1,
Cbx8, 2310033P09Rik, Tex264, Arcn1, Vps26c, Rap2a, Lsp1, Sde2, Dcbld2, Fkbp11, Eif1ax, Lrrc8c, Tmem65, P3h2, Tmem71, Adamtsl5, Nxpe3, Lpar6, Xpo7, H2ax, Dus2, ENSMUSG00000098983, Ankrd26, Mtx1, Dpm1,
Srprb, 1600014C10Rik, Uba2, ENSMUSG00000087684, Snora73a, Lin9, Inava, Fkbp9, Mfsd8, Metap1, Ppm1m, Map1lc3a, Snord118, ENSMUSG00000086324, Dnajc3, Lrrc17, ENSMUSG00000056032, ENSMUSG00000097135, Mdk, Mettl14, Ndfip2, Cldn12, Arvcf, Map3k8, Fkbpl,
Siah1a, Tor3a, Bcas2, Nudc, Igf2r, Xrn1, Hltf, Wdr82, Ess2, Desi2, Top3a, Mmp27, Kif3a, Mir3092, Zfp760, Usp38, Smad6, Gm22827, Tmem123, Dctn3, Gm36967, Ggnbp2, Ppp1r12b, Cd274, ENSMUSG00000104719,
Cep15, Dcp1b, Pxmp2, Hdhd5, Cox6a1, Pofut3, Slc41a1, Gm26714, Isoc2b, Fam149b, Hic1, Dynll2, Trim26, Mdn1, Anapc7, Dtx2, Whamm, Insig2, Blvrb, Gm42743, Atp6v1a, Gm43514, Alcam, Peg3, D930048N14Rik,
Jrkl, Pacsin2, Gm20427, Secisbp2, Ldlrap1, B3galt4, Eif4a2, Med13, Zfp275, Rtf1, Zfp747, Brip1, Iws1, Cinp, Pyroxd1, Churc1, Rcc1l, Acaa2, ENSMUSG00000086368, Ei24, Gtse1, H3f3b, Hivep3, Ppid, P2rx7,
Aff3, Spink10, Trim11, Ppcdc, ENSMUSG00000097831, Zfyve28, ENSMUSG00000064617, Atad3a, 8430429K09Rik, Primpol, Psmc6, Tra2a, Baiap2l1, Gnl3, ENSMUSG00000107298, Gbp11, Agtr1a, Crnkl1, Spata13, Gbp7, Dcun1d1, Clta, Usp46, Krr1, 1700112J16Rik,
Snrnp35, Lbh, Ccp110, Gm14207, Smap2, Dnajc9, Arpp19, Trappc2l, Epg5, Polk, Rasl12, ENSMUSG00000023737, Nedd9, ENSMUSG00000084622, Zfand3, Rasa2, A930002H24Rik, Rad52, Armc2, Slc25a10, Unkl, Slc16a10, AU021092, Pcmt1, Xntrpc,
Rbsn, Ubfd1, ENSMUSG00000094824, Rchy1, Trmt13, Tm2d2, D030056L22Rik, Gm9828, Akr1b7, Gtf3c3, Pakap, Tbc1d22b, Sccpdh, Mir193a, Mrps7, Spast, Ccdc120, B230217C12Rik, Cfi, Asb13, Gpihbp1, Zc3h4, Miip, Smtn, Txndc17,
Qtman, Sox7, Samm50, Cd81, Tmem14c, Abcd4, Thumpd3, Rpl18, Gpam, 1110006O24Rik, Pitpnc1, Itpr1, Khsrp, Gtf2h5, Gm9530, Pramel12, Gm37174, Zfp148, Cox11, Gm14808, Khk, Zng1, Rtn3, Ajuba, Rpl29,
Commd4, Tpk1, Ube2b, Cdk4, Dctn6, Parp4, Tma16, Tmem50b, Atp10a, Tmem222, Sntb2, Retreg3, Wdr53, ENSMUSG00000088128, Emsy, Mios, Ckap5, Mtpn, Stip1, Bcas1, Map2k7, Ctns, Nol7, Abhd16a, Cpd,
Mir200c, Gm2449, Dach1, ENSMUSG00000103012, ENSMUSG00000089849, Dnajc2, Nop10, Rapgef6, Pecam1, Rxylt1, Zfp771, Zfp566, 1700007L15Rik, 2210417A02Rik, Ramac, Ppm1g, Aspm, ENSMUSG00000096932, Il10rb, Spin4, Sar1a, Nup35, 1810024B03Rik, Calml4, Gm43312,
ENSMUSG00000053821, Ppp1r7, Amn1, Gm11766, Rpf1, Stag1, Mir30a, Pdhb, Txlng, Net1, Trp53inp2, Slc38a10, Rce1, ENSMUSG00000083866, Itih1, 5330439B14Rik, Psmc4, Cnot11, Stat5a, Mutyh, Rad1, Psmg1, Naa15, BC049715, Scnn1a,
G2e3, Itch, Zdhhc17, Rars1, Coq10b, Kmt2d, Col1a1, Vps4a, Irs2, Mdh2, Aplnr, Taf2, Stx12, Slc6a8, Tek, Usp42, Nkapl, Mad1l1, Cyb5r3, Gm2447, Grap, Fgfr2, Pfdn2, Dnaaf3, Mgst3,
H2bc13, Cdv3, Rundc1, Nsun3, Ddx1, Ak3, Sipa1, Mars1, Pdgfd, 5430405H02Rik, Nf2, Tfdp2, ENSMUSG00000094050, ENSMUSG00000104484, Nacc1, Cybc1, Adap2, Idh2, Tcf15, Pola1, Fhl4, Camkk2, Eif3a, Snrpb, Trappc2,
Pcmtd2, Ccdc9, Mrgpra6, Zbtb11, Tbc1d20, Ephb4, Hint2, Ikzf5, Plgrkt, Lclat1, Pik3cd, Ccl25, Macrod2, Stk4, Mettl13, Ero1a, Nlrp1b, Ergic1, Pdgfra, Agrn, ENSMUSG00000083009, Maml1, ENSMUSG00000088529, Slc9a5, Gm28778,
Zfp235, Gm14963, Mrpl27, Pigf, Pank1, AU022252, Gid4, Rab14, Iqcb1, Ddx39b, 2510002D24Rik, Actr1b, Irf2bpl, Orc3, Rnf25, Sec24a, Ankrd53, Rpl37a, Ets2, Npepl1, Pkn2, Tpp1, Ino80b, Ctdnep1, Klhl20,
Tulp4, Zfp623, Krt18, Frat1, Xndc1, Csgalnact2, Adtrp, Cpt1c, Tesk2, Gm26965, Tkt, Klf3, Aqp1, Gm16638, Aar2, Zfp810, Ptpn11, Msln, Kdm3b, Trdj1, B230219D22Rik, Lgalsl, Sdc4, Pkp3, Snrpa1,
Zfp229, ENSMUSG00000054027, Ercc8, Pou2f3, Dcaf1, Necap1, Gm30074, Rnf145, Mir3099, Tbx19, Efcab14, Mtcp1, Mettl5, Cdc23, Rpl30, Rhof, Fbxl12os, Suv39h2, Dph6, Galntl6, Thbs1, Rbm12, Ulk1, Pigyl, Maf,
Atxn2l, Mapk8ip3, Cmc1, Ccnj, Slc39a14, Fbxo32, Spry4, Agap3, Cops7b, Tspan31, Fam53b, Immt, Utp14b, Tnnc1, Txnip, Zfp101, Ecd, Psme4, Sap30bp, Scoc, Alad, Gm15713, Coq9, ENSMUSG00000093249, Nckipsd,
Arfgap2, Yjefn3, Bcat1, Hsd17b12, Vcl, Slc2a8, Epb41l4aos, Fastkd2, Ptbp1, Zfp119a, ENSMUSG00000089348, Gnl2, Add3, ENSMUSG00000096931, Zscan29, 2700049A03Rik, Nid2, Rprd1a, Igfbp6, Wasl, Cycs, St6galnac4, Gpn3, Cyfip1, Vta1,
Srf, ENSMUSG00000093034, Zc3h11a, Fhit, Gm20750, Eefsec, Gas6, Itga10, Rbmxl1, Pon2, Atp6v0a1, Gsdmd, Nme6, Serbp1, Kdr, Cnep1r1, Krtcap3, Dcp2, Gxylt1, Med19, Als2, R3hdm1, Gm26576, Dynlt1a, Nup42,
Cd200, Zfp507, Farsa, Gse1, A430035B10Rik, Caprin2, H1f1, Slc16a13, Mdm4, 1700020M21Rik, Asf1a, Gm43672, Tlcd1, Rps17, Rbm7, Dennd2c, Zfp704, Adgra3, ENSMUSG00000002250, Gm42907, Cdip1, ENSMUSG00000093752, Supt20, Perp, Gbp3,
Cdk5, Gm37785, Mrtfa, Edf1, Fam90a1b, Prr18, Tra2b, Mir150, Rab3gap1, Sdhaf4, Rwdd3, Med18, Eci2, Chmp6, Plac1, ENSMUSG00000088059, Rcn2, Slc16a1, Cdc50a, Tet3, Gm10244, Per1, Lysmd1, Sertad2, Snx6,
Ecm1, Abtb2, Wee1, Gm5436, Stil, Dpm2, Gnas, Pdlim2, Sin3a, Spag6, Twnk, Rell2, Bzw2, Ash2l, Nadk2, Trap1, Dhcr7, Pdpr, Rfx3, Calcoco1, Elovl5, Cfap20dc, ENSMUSG00000062352, Pphln1, Dhx9,
Tecrl, Lins1, Cep57, Tcn2, Nudt16, ENSMUSG00000088864, 4931440P22Rik, 6720483E21Rik, Haghl, Slc6a6, Trim56, Mims2, Leng8, Uqcc6, Agpat3, Card19, Sdha, Rprd2, Junb, A430005L14Rik, Dyrk3, Eprs1, Glrx5, Nfasc, Atp6v1h,
Zfp316, Ppt1, Tap2, Ccdc97, Bloc1s4, Cped1, Hmga1, ENSMUSG00000107291, Gsk3a, Wbp4, Dnajc11, Ift88, Plekhb2, ENSMUSG00000091947, Bloc1s3, Zfp157, D8Ertd738e, Zfp638, ENSMUSG00000064168, Gm42822, Ostf1, Cdc42, Snhg3, Lmbr1l, Trim68,
Plcb3, Ccdc25, Slc12a6, Arhgap44, Cox6c, Nup88, Gm13792, Utp23, Kmt5b, Kif14, Rab1b, Spindoc, C030034L19Rik, Brcc3, Ccng2, Slc19a3, Mir707, ENSMUSG00000085603, Morc4, Cd28, Myo1d, Ccnq, Rsl24d1, Tmem38a, Cenpu,
Nectin1, Fam107b, Dennd5b, Fancl, E130102H24Rik, Ifit1, Gm38039, Apln, Shisa5, Pja2, Polr3c, Spo11, Npm3, Ccdc57, Pax6, Nlrc3, Dido1, Slc35b3, Cat, Tex10, BC031181, Pgs1, Kiss1r, Ccdc18, Def6,
ENSMUSG00000106261, Snrpd1, Fzd8, Gm24610, Rap1b, Ubxn7, Pdia4, Bola2, Polr2k, Uspl1, Ltn1, Fendrr, Fbxo48, Dip2b, Arf2, Ntan1, Helz2, Rab10, Cbx1, Katnb1, 2410022M11Rik, Bltp1, Pdss1, Rilpl2, Lmbrd2,
Atxn7l3, Zfp729b, Zfc3h1, Gm7815, Atg101, ENSMUSG00000107024, ENSMUSG00000086063, Cabin1, Wdr75, Kctd10, Pbx3, Hrct1, Zfp763, Amer1, Aqr, Exosc2, Atp11a, Cebpd, Sppl2b, Dll4, Rbm22, Kif4, Rcc2, Gsg1, Nopchap1,
Pgap2, Polr3b, Dnajb5, Afg3l2, Map3k20, ENSMUSG00000084828, Camk1g, ENSMUSG00000105376, Ndufv1, Obi1, Fblim1, ENSMUSG00000097693, Sass6, Sprtn, Mob4, Tomm34, Cep76, Aup1, Edar, B9d1, 4833412C05Rik, Gm9949, Gm37935, Rara, Zfp142,
Fcgrt, Snhg12, Mus81, Lzts1, Palld, 1700022N22Rik, Ddx55, Nek9, ENSMUSG00000105359, St3gal2, Gm26877, Xpo1, ENSMUSG00000085072, Usp39, Rnf19b, Tpcn1, ENSMUSG00000096205, Dagla, Kat6a, Rspry1, Dop1a, Cpsf4, Fzd2, Lrrcc1, Msantd2,
Ndor1, Cbfa2t3, ENSMUSG00000084808, Als2cl, Ubxn2b, Camk2b, Vti1a, Drosha, Prkrip1, Drg1, Chn1os3, Ehbp1l1, Emp2, Zfp266, Rasal2, Rps16, Clcc1, ENSMUSG00000106412, Gm38304, Pbld2, ENSMUSG00000105459, Knl1, Gm13174, Stam2, Nadsyn1,
Kars1, Isg20, Myl12a, Dhrs3, Npr2, Rrm1, Esyt1, Rhebl1, Cdc42ep2, Efnb2, Abhd5, Bnip3, Zcwpw2, Epha4, Rdh16f1, Eps8l1, 1810021B22Rik, ENSMUSG00000102548, Man1a2, Tcirg1, Serp1, Gm973, ENSMUSG00000077350, Gps1, ENSMUSG00000097303,
Ywhaq, Dmwd, Raet1e, Mrm3, Cdc26, Lemd2, Zfand5, Larp1b, Gm43022, Gm1604a, Mcm10, Glb1l3, Pcbp2, Zfp655, Golph3, Nfatc2, Ro60, ENSMUSG00000098534, Nagpa, 4732490B19Rik, Tssc4, Slc45a4, Ccdc30, Dusp12, Gm26397,
Mir1905, Pias1, Tango6, Nap1l1, Ccdc38, Polr2a, Nudt5, Tmem9b, Gnpda2, 2410080I02Rik, ENSMUSG00000092978, Muc1, Entr1, Dolpp1, Pgam5, Abracl, Timm8b, Zfp563, Atp6v1g2, Abcg1, Selenot, Zdhhc6, Praf2, Apol7d, Cttnbp2nl,
Osbpl2, Mdc1, Gm43350, Ift20, S2bpcox16, ENSMUSG00000046372, Dnajb4, Zfp691, Lyrm4, Apba3, ENSMUSG00000106279, Nfkb1, Rufy3, Epn3, Cd82, Gm38070, Dgat1, Tll1, Sub1, Bop1, Cnksr1, Yipf5, Akap7, Ndufa10, Btbd1,
Gm28095, Gm37858, Upf3a, Ddx47, Gm42752, Svil, Mknk1, Wtip, Mpzl1, Espl1, Gm37469, N4bp2l2, Dusp11, Fmr1, Lbr, Dyrk2, Rps19bp1, Ttll4, Tmem41a, Fam110d, Ank2, Strada, Scnn1g, Gm43184, Gpx3,
Rpl36, ENSMUSG00000098657, Ranbp6, Mettl6, Ckap4, Ehf, Zbtb3, Slc26a11, Vamp2, Ptk7, ENSMUSG00000087646, Gm10544, Lix1l, Zfp346, Tmem87b, Slc25a29, Dpysl3, Nfu1, Lca5l, Mir574, Usp16, Cul1, Son, Zbtb37, Anxa5,
Gm28980, Dynlt4, Ddx18, Dnaaf1, Dgcr6, Grwd1, Kcnq1, Mbnl1, Arrb1, Psmd5, Brca2, Aars2, Haus1, Hepacam2, Oxa1l, Adgre5, Prss23, ENSMUSG00000064796, Entpd1, Cfap52, Gm20422, Rasgrp2, Gm12905, Cbx6, Zfp871,
Cntln, Acp1, Blvra, Gprasp1, Arhgef3, Wdr47, Cacna1g, Itga3, Zeb2, Usp40, Gm11475, Armcx6, Otud3, ENSMUSG00000043794, 1810014B01Rik, Map3k6, ENSMUSG00000083121, A930005H10Rik, Cpsf3, Lemd3, Tpr, Zfp846, Kcnu1, Cox7c, Anapc11,
Hif1an, Tmem170b, Fkbp4, Golga4, Peli1, Abca1, 4930434B07Rik, Slc43a1, Miga2, Glb1l, Zfp697, ENSMUSG00000043993, Ap4b1, Vgll4, Nr4a1, AI480526, Zfp688, Ppp4r1l-ps, Gtf2h1, Lynx1, Mlxip, ENSMUSG00000097631, ENSMUSG00000105167, Zfp414, ENSMUSG00000106440,
Rps6ka1, Kdelr2, Cdca8, Wrn, Mrpl17, ENSMUSG00000077004, Gm15471, Gm15417, Gbp6, Rae1, Dmrt1i, Tmem120b, Bckdk, Prkag2, Tatdn3, T2, Npdc1, Tyw2, Tgfbr2, Fzd3, Lck, Paqr7, Bmal1, Dnm3os, Herpud1,
Hypk, Zdhhc4, Pde7b, Ube2n, Meg3, Ankrd10, A230107N01Rik, Det1, Six5, Dip2c, A530020G20Rik, Stmp1, Clec1a, Zkscan7, Irf9, Tead3, Dusp1, ENSMUSG00000087336, Cavin3, Pafah1b1, Glp1r, Gm1401, Fmnl2, ENSMUSG00000104190, Mfap1b,
ENSMUSG00000095871, Higd2a, Ppip5k1, Taf13, Tmem39a, Mmaa, Brip1os, Armc7, Chst7, Pxylp1, Fam13c, Cox4i1, 2610020C07Rik, Tcte2, Sgo1, Znhit2, Gm43333, Nfya, Msrb3, Hid1, Ppargc1b, Ccdc134, Zfp175, Mtm1, Gm29137,
Casp8ap2, Vill, Gmppb, Pgk1, Cntrl, Senp3, ENSMUSG00000085615, Lgmn, Etfbkmt, Creg1, Clhc1, Mettl26, Arhgap25, Isoc1, Mcat, Etv1, Elp3, Ninl, Zfp747l1, Gna13, Rrp36, Wdr5b, Ppp2r2d, Cyp2j9, Hint1,
Nhsl1, ENSMUSG00000083897, Pla2g15, Aagab, Gm20517, Mapkbp1, Gm37352, Slc25a25, ENSMUSG00000092599, Fhip2b, Fam199x, Fhad1, Cdc42se2, Cluh, Plin3, Gm10524, Map3k7, Ddx10, Erich1, H2-Ob, Dnm3, Emp3, Lsm14b, Arpc5, Spag9,
Cyth1, ENSMUSG00000086222, Opn3, Nrxn1, ENSMUSG00000065870, ENSMUSG00000103828, Oaz1, ENSMUSG00000087047, Slc39a8, Slc1a5, ENSMUSG00000089875, Tuba4a, Hif1a, Uvssa, Pde7a, Rwdd2b, Stk11, Gipc1, Klhl28, Trpc4ap, ENSMUSG00000087220, Tln2, Dpp8, U2surp, Rab11a,
Kif16b, Wdr6, Atp6v0c, Atf3, Kifbp, ENSMUSG00000097390, ENSMUSG00000085655, ENSMUSG00000087387, Spacdr, Dennd11, Rc3h1, Msl3l2, Gm43435, Pih1d2, Zfp24, Fip1l1, Cdk2ap1, Ces1d, Srsf10, Rbm45, Dhx36, Ing5, Xab2, Mbd5, Usp33,
Pawr, Tfpi, Snora16a, Ccne2, Noazfp, Atp5if1, Ap2a1, ENSMUSG00000003812, Aen, Nipal1, 2010007H06Rik, ENSMUSG00000087556, A230028O05Rik, ENSMUSG00000097867, Tbca, Klhl13, Rxrb, Cxcl15, Pias4, Fgd6, Rab11fip4os1, Dnmt3a, Atad5, 9330104G04Rik, Ppil4,
Gm16998, Usp22, Dgkh, Gm22711, Wbp1l, Mir1901, ENSMUSG00000098946, Polr2c, Stat2, Atxn7l2, Chmp4b, ENSMUSG00000097602, Ccn1, Plrg1, Pex14, Rab5a, Ncapg, Gm12204, Vps18, Pum3, Epha3, Dnajb11, Mir7654, Rexo4, ENSMUSG00000036381,
Mrs2, Ndufab1, Eid2b, Ric8a, Adsl, Zfp668, Nmd3, Szt2, 9330158H04Rik, Galnt10, Plcd3, Gm26019, Tmem67, Abcf1, Gm25744, Slc22a17, Vps51, Dcdc2c, Elavl1, Arb2a, Ric8b, Rsph9, Lrrk1, Phf6, Slc41a3,
Rpph1, Cxcl10, Gins1, Atosb, Golga2, Igsf9b, Acox1, Tmprss2, Ccdc171, Gm24086, Mfn1, Hibch, Upf3b, ENSMUSG00000086424, Tha1, Sec16a, Gm26887, ENSMUSG00000082344, Erich2, Rabep1, Psma7, Dbnl, Psmc2, Aplf, Arf6,
Ckap2l, Fam117b, Tmem60, Gulp1, Med31, Dtx3l, Rtn4ip1, Rusc1, Cox14, Rpgrip1l, Bad, Tbc1d12, Pcgf1, Slc2a10, Taf4b, Ftsj3, Mccc2, Gmpr2, Cd164, Pak1ip1, Thumpd1, Ifih1, Ttyh2, Nkd1, Senp7,
Commd3, Gba2, Slc4a3, Asb3, Sdhc, Hsd17b7, Clic1, Steep1, Gm28051, Usp2, Gm15850, Mob2, Fcsk, Eea1, Ube3b, Cngb1, Tubg1, Piezo1, Wfdc9, Map4k3, P3h4, H19, 6820408C15Rik, Zfp84, Cdc20,
Psmd1, Prelid3b, Ugdh, Atp2a3, Cox19, Atp11b, Dnajb12, Zfp143, Cpt1a, Tg, Gm37988, Carinh, Appbp2, Plekho2, Cpne1, Ubiad1, Xpnpep3, Ndufv3, Plpbp, Gm28512, Klc1, Ptpn21, Pbk, Zkscan3, Topbp1,
Opa3, Kif11, Zfp280c, Rpl21, Gart, Mir6403, Tcea2, Mrpl45, Cox7a2l, Gm12500, Pard6a, Rbm8a, Prrg2, Jph1, Fxr2, Nomo1, Cenpw, Slc37a4, Fxyd5, Atp13a2, ENSMUSG00000097287, Syf2, Rnd1, R3hdm4, Phykpl,
Bcas3os2, Gm17597, Gm10433, Trim32, Ibtk, Dzank1, Pan3, Kctd8, Syngr4, Pip4k2a, Cpeb3, Tiam1, Trio, Cfap97, Phactr4, Sdhaf2, Slc22a5, Dnajb6, Zfp874b, 5730455P16Rik, Zfp672, Cast, Ndufs6, Pym1, Rbm4,
Pelo, Rbm41, Man1b1, Ushbp1, Kif26a, Cpox, Myo5b, Phldb1, Cars1, Pxdc1, Ino80e, Inpp1, Psen2, Gm15545, Myorg, ENSMUSG00000052414, Ddx59, Aimp1, Sart3, Mid1ip1, Fermt2, Fam193a, Tlr1, 4930503O07Rik, Rit1,
ENSMUSG00000076305, Rhoj, Slc49a4, Snord104, Tnfsf18, Synpo, D17H6S53E, Atp6v1c1, Ehmt2, ENSMUSG00000105145, Eps15, Dtwd2, Abce1, Gpr137, Paf1, Tank, Gm29434, Hacd3, Fmnl3, Casp2, N4bp3, Sf3b6, Mrps21, Psen1, Cpa2,
Morc2a, Dnajc1, Zfp952, Mex3c, Surf4, Tox4, Nol10, Gpatch3, Sertad3, Esrp1, Scarf1, ENSMUSG00000081890, Btf3, Szrd1, ENSMUSG00000085445, 6330549D23Rik, Rpl7a, H4c3, B4gat1, Ube2f, Mical2, Elmo1, Prickle1, Maf1, Sec23b,
Reep3, Cenpn, Oat, Itga8, Qtrt2, Pknox1, Dld, Psma6, Paip2, Tinagl1, Eif4h, Dync1li1, Spag7, Egr3, Rab5if, Tead4, Ranbp3l, Plekhf1, 2610021A01Rik, Specc1, Rab22a, Gdpd1, Rsl1d1, Mrpl10, Ring1,
Ifngr1, Usp49, Uso1, Mindy1, 4933421O10Rik, Zfp40, Stamos, Lyrm9, Map2k5, Snora7a, Tmem64, Gm4925, ENSMUSG00000097298, ENSMUSG00000100872, Ehd4, Atg4a, Zfp93, Wdr19, Clmp, Pdik1l, Ak2, Atg7
